# PMPCA

Organism: Homo sapiens
Source: miEAA, miRTarBase mature

microRNAs (73):
hsa-let-7a-5p, hsa-let-7b-5p, hsa-let-7c-5p, hsa-let-7d-5p, hsa-let-7e-5p, hsa-let-7f-5p, hsa-let-7g-5p, hsa-let-7i-5p, hsa-miR-1226-3p, hsa-miR-1247-3p, hsa-miR-1273h-5p, hsa-miR-1293, hsa-miR-149-3p, hsa-miR-197-3p, hsa-miR-202-3p, hsa-miR-219b-3p, hsa-miR-24-3p, hsa-miR-26b-5p, hsa-miR-302f, hsa-miR-30b-3p, hsa-miR-30c-1-3p, hsa-miR-30c-2-3p, hsa-miR-3122, hsa-miR-363-5p, hsa-miR-3689a-3p,
hsa-miR-3689b-3p, hsa-miR-3689c, hsa-miR-3689d, hsa-miR-3692-5p, hsa-miR-383-3p, hsa-miR-3913-5p, hsa-miR-3929, hsa-miR-423-5p, hsa-miR-4284, hsa-miR-4433a-3p, hsa-miR-4458, hsa-miR-4478, hsa-miR-4483, hsa-miR-4500, hsa-miR-450a-1-3p, hsa-miR-4668-5p, hsa-miR-4726-3p, hsa-miR-4728-5p, hsa-miR-4746-3p, hsa-miR-4768-3p, hsa-miR-5008-5p, hsa-miR-6131, hsa-miR-6134, hsa-miR-6513-5p, hsa-miR-665,
hsa-miR-6745, hsa-miR-6748-5p, hsa-miR-6756-5p, hsa-miR-6766-5p, hsa-miR-6769a-5p, hsa-miR-6769b-5p, hsa-miR-6779-5p, hsa-miR-6780a-5p, hsa-miR-6785-5p, hsa-miR-6788-5p, hsa-miR-6799-5p, hsa-miR-6801-5p, hsa-miR-6851-5p, hsa-miR-6880-5p, hsa-miR-6883-5p, hsa-miR-6888-5p, hsa-miR-7106-5p, hsa-miR-7160-5p, hsa-miR-7162-3p, hsa-miR-7847-3p, hsa-miR-7977, hsa-miR-887-5p, hsa-miR-98-5p
